Organism: Rattus norvegicus
Source: Gene Ontology annotations
Aspect: biological process
Evidence codes: ISO sequence orthology

Genes annotated directly (1):
- Hfe (homeostatic iron regulator): involved in, ISO

GO term: negative regulation of antigen processing and presentation of endogenous peptide antigen via MHC class I
Any process that stops, prevents or reduces the frequency, rate or extent of antigen processing and presentation of endogenous peptide antigen via MHC class I.
Identifier: GO:1904283
Synonyms: down regulation of antigen processing and presentation of endogenous peptide antigen via MHC class I; down regulation of endogenous peptide antigen processing and presentation via MHC class I; down-regulation of antigen processing and presentation of endogenous peptide antigen via MHC class I; down-regulation of endogenous peptide antigen processing and presentation via MHC class I; downregulation of antigen processing and presentation of endogenous peptide antigen via MHC class I; downregulation of endogenous peptide antigen processing and presentation via MHC class I
Parent terms: is a negative regulation of antigen processing and presentation of peptide antigen via MHC class I; is a regulation of antigen processing and presentation of endogenous peptide antigen via MHC class I
Regulates: negatively regulates antigen processing and presentation of endogenous peptide antigen via MHC class I
